# RP11-491H19.1

Organism: Homo sapiens
Source: miEAA, NPInter mature

microRNAs (1):
hsa-miR-371a-3p
